Organism: Rattus norvegicus
Source: Alliance of Genome Resources disease annotations
Evidence codes: IEA electronic annotation

Associated genes (1):
- Chrnb1 (cholinergic receptor nicotinic beta 1 subunit): implicated via orthology, IEA based on CHRNB1 (Hsa)

Disease: congenital myasthenic syndrome 2A
A congenital myasthenic syndrome characterized by autosomal dominant inheritance of postsynaptic neuromuscular junction defects, early-onset progressive muscle weakness, and prolonged opening and activity of the acetylcholine receptor channel that has material basis in heterozygous mutation in the CHRNB1 gene on chromosome 17p13.
Identifier: DOID:0110681
Synonyms: CMS2A; CMS IIA; congenital myasthenic syndrome 2A slow-channel
Parent terms: is a autosomal dominant disease; is a congenital myasthenic syndrome
